Relations of Homo sapiens TMBIM6 in MSigDB transcription factor motif sets, through Pathway Commons

TMBIM6 has its expression controlled by AR; CEBPA.